Acute alcoholic intoxication
Homo sapiens, DisGeNET, all sources

UMLS: C0394996
Class: Mental or Behavioral Dysfunction

Score 0.3 or more (1):
- EIF4A2 (eukaryotic translation initiation factor 4A2)

Score below 0.1, mostly text-mined (6):
- ALDH2 (aldehyde dehydrogenase 2 family member)
- TLR4 (toll like receptor 4)
- ADH1C (alcohol dehydrogenase 1C (class I), gamma polypeptide)
- IL6 (interleukin 6)
- MFGE8 (milk fat globule EGF and factor V/VIII domain containing)
- GINS2 (GINS complex subunit 2)
